Disease: hydrophthalmos
Species: Rattus norvegicus
Database: Rat Genome Database disease ontology annotations
Description: A primary congenital glaucoma characterized by early onset glaucoma in one or both eyes with elevated intraocular pressure and increased corneal diameter and has symptom early vision loss, increased corneal diameter, and increased corneal thickness. Hydrophthalmus is caused by congenital defects of the trabecular meshwork and anterior chamber angle that block aqueous outflow and raises intraocular pressure, leading to optic nerve atrophy and early vision loss.
Identifier: DOID:11212
Parent terms: is a primary congenital glaucoma; is a open-angle glaucoma; is a Infant, Newborn, Diseases; is a Eye Abnormalities
Child terms with annotated genes: buphthalmos (5)
Evidence codes: ISO sequence orthology

Genes annotated directly (3):
- Cyp1b1 (cytochrome P450, family 1, subfamily b, polypeptide 1): ISO PMID:9097971
- Flt1 (Fms related receptor tyrosine kinase 1): ISO PMID:22426483
- Kdr (kinase insert domain receptor): ISO PMID:22426483

Further genes annotated to more specific terms (4):
Foxc1, Frem2, Ltbp2, Tyr
